Organism: Caenorhabditis elegans
Source: WormEnrichr library GO Biological Process 2018
Set type: genes annotated to a Gene Ontology biological process

Genes (13):
aipl-1, gsnl-1, egl-1, ced-3, cas-1, ced-4, twf-2, Y65B4A.4, ric-7, unc-78, cas-2, ced-9, unc-60

Gene set: actin polymerization or depolymerization (GO:0008154)
